translation
Dictyostelium discoideum, Gene Ontology annotations

The cellular metabolic process in which a protein is formed, using the sequence of a mature mRNA or circRNA molecule to specify the sequence of amino acids in a polypeptide chain. Translation is mediated by the ribosome, and begins with the formation of a ternary complex between aminoacylated initiator methionine tRNA, GTP, and initiation factor 2, which subsequently associates with the small subunit of the ribosome and an mRNA or circRNA. Translation ends with the release of a polypeptide chain from the ribosome.

Identifier: GO:0006412
Synonyms: protein translation
Parent terms: is a macromolecule biosynthetic process; is a protein metabolic process; part of protein biosynthetic process
Child terms with annotated genes: cytoplasmic translation (71); translational initiation (45); translational elongation (37); translational termination (8); tRNA aminoacylation for protein translation (40); mitochondrial translation (31); maintenance of translational fidelity (1)
Aspect: biological process
Evidence codes: IBA biological aspect of ancestor; IC inferred by curator; IDA direct assay; IEA electronic annotation; IMP mutant phenotype; ISS sequence or structural similarity

Genes annotated directly (8):
- rpl27a (S60 ribosomal protein L27a): acts upstream of or within, ISS PMID:9836437 | involved in, IEA
- mrpl14: involved in, IC PMID:9560439; IEA
- rps5 (40S ribosomal protein S5): acts upstream of or within, ISS | involved in, IEA; IBA
- efaAII (elongation factor 1 alpha): involved in, IDA PMID:2215665; IBA
- rpl37A (S60 ribosomal protein L37A): acts upstream of or within, ISS PMID:9836437 | involved in, IEA
- efaAI (elongation factor 1 alpha): involved in, IDA PMID:2215665; IBA
- cinC (elongation factor 2): acts upstream of or within, IMP PMID:17560550
- hd (Huntingtin family protein): acts upstream of or within, IMP (has output csaA) PMID:25300330

Genes annotated directly: involved in, IEA (88):
abcE1, DDB_G0268518, DDB_G0269762, DDB_G0270622, DDB_G0273295, DDB_G0273771, DDB_G0274959, DDB_G0275673, DDB_G0275829, DDB_G0280287, DDB_G0280799, DDB_G0283275, DDB_G0283823, DDB_G0283861, DDB_G0290299, DDB_G0292138, DDB_G0292286, DDB_G0292882, efa1G, gatA, glnS, gluS, leuS, mrpl15, mrpl16,
mrpl17, mrpl2, mrpl21, mrpl3, mrpl33, mrpl34, mrpl6, mrps10, mrps14, mrps17, mrps19, mrps2, mrps8, prfA, rpl10a, rpl13, rpl13a, rpl14, rpl17, rpl18, rpl18a, rpl19, rpl21, rpl22, rpl22a,
rpl23, rpl23a, rpl26, rpl27, rpl28, rpl29, rpl32, rpl34, rpl37, rpl38, rpl39, rpl4, rpl5, rpl6, rpl8, rpl9, rps12, rps13, rps15, rps15a, rps17, rps19, rps20, rps21, rps24,
rps26, rps28, rps29, rps3, rps30-1, rps30-2, rps7, rps8, rps9, rpsA, spt5, ubqB, ubqC

Genes annotated directly: involved in, IEA; IBA (20):
- DDB_G0269640 (hypothetical protein)
- DDB_G0274407 (hypothetical protein)
- DDB_G0289469 (hypothetical protein)
- DDB_G0290147 (hypothetical protein)
- DDB_G0293090 (hypothetical protein)
- mrpl11
- mrpl22 (ribosomal protein L22, mitochondrial)
- mrpl27 (ribosomal protein L27, mitochondrial)
- mrps12
- mrps7
- rpl10 (S60 ribosomal protein L10)
- rpl11 (S60 ribosomal protein L11)
- rpl12 (S60 ribosomal protein L12)
- rpl3 (60S ribosomal protein L3)
- rps14 (40S ribosomal protein S14)
- rps2 (ribosomal protein S2)
- rps23 (40S ribosomal protein S23)
- rps27 (40S ribosomal protein S27)
- rps3a (40S ribosomal protein S3a)
- rps4 (40S ribosomal protein S4)

Genes annotated directly: acts upstream of or within, ISS | involved in, IEA (11):
- rpl15-1 (S60 ribosomal protein L15)
- rpl15-2 (S60 ribosomal protein L15)
- rpl31 (S60 ribosomal protein L31)
- rpl35 (S60 ribosomal protein L35)
- rpl35a (S60 ribosomal protein L35a)
- rpl36 (S60 ribosomal protein L36)
- rpl36a (S60 ribosomal protein L36a)
- rps11 (40S ribosomal protein S11)
- rps16 (40S ribosomal protein S16)
- rps18 (40S ribosomal protein S18)
- rps6 (40S ribosomal protein S6)

Genes annotated directly: involved in, IBA (5):
- HBS1 (hypothetical protein)
- DDB_G0278195 (hypothetical protein)
- eRF3 (hypothetical protein)
- DDB_G0279963 (hypothetical protein)
- argS2 (arginine-tRNA ligase)

Further genes annotated to more specific terms (126):
eIF5b, rplP0, mmetS, mhisS, alaS, DDB_G0285531, denr, eIF3s12, eIF2b2, DDB_G0281979, pheSA, rpl24, glyS, DDB_G0275751, gpbB, eIF3s2, DDB_G0287005, eIF2b5, cysS, rplP2, maspS, eif3d, pelo, rplP1, thrS2,
mserS, mtrpS, malaS, DDB_G0275581, DDB_G0279527, rnf160, asnS2, ndkC-1, DDB_G0272933, eIF2s1, mproS, DDB_G0268114, tsfm, eIF3s5, hisS, proS, eIF2b3, efbA, DDB_G0277347, eIF1, DDB_G0285529, valS1, tyrS, DDB_G0292410, DDB_G0286023,
mlysS, aspS2, ileS, mgluS, DDB_G0280703, DDB_G0273411, mtyrS, DDB_G0272178, prfB, mcysS, DDB_G0288477, DDB_G0269884, metS, eIF2b4, fsjA, eIF6, aspS1, asnS1, gfm1, DDB_G0283273, eIF3s9, gatC, eIF5, eIF3s1, eIF3s6ip,
DDB_G0284899, DDB_G0271910, ascc2, gtpbp1, eIF3s8, eIF3s10, mileS, eIF3s4, DDB_G0280801, DDB_G0273555, DDB_G0270386, valS2, eif5a, DDB_G0291820, eIF3s3, eIF1a, trpS, DDB_G0270910, DDB_G0272142, mleuS, serS, eIF4e, efa1B, pheSB, DDB_G0289317,
erf1, DDB_G0284841, eIF2b1, eIF4g, eIF2a, sepsecs, DDB_G0272911, eif2G, ndkC-2, DDB_G0279451, ascc3, rplp1B, eIF3s6, tufM, gfm2, eIF2s2, argS1, DDB_G0278505, elp, mpheS, DDB_G0287639, lysS, DDB_G0289583, thrS1, eIF4e3,
gatB
